Organism: Homo sapiens
Source: Harmonizome dataset DisGeNET Gene-Phenotype Associations
Set type: phenotype
Association: gene-phenotype associations curated from genetic association studies
Measurement: genetic association by data aggregation from genome-wide association and other genetic association studies

Genes (42):
FKTN, SUCLA2, POLG, MYPN, NEB, YME1L1, CFL2, SOST, ABCA1, POLG2, CNTNAP1, CRYAB, ACTA1, SLC25A4, HGSNAT, SLC12A6, SCO2, FKRP, TWNK, MPZ, TPM3, VCP, POMT1, LMOD3, ADCY6,
CRPPA, KBTBD13, BIN1, MTRFR, KLHL40, TK2, RYR1, IRF2BPL, TPM2, KCNC1, TTN, SLC52A3, GLE1, KLHL41, SPEG, RRM2B, DMPK

Gene set: Facial Diplegia
Facial diplegia refers to bilateral facial palsy (bilateral facial palsy is much rarer than unilateral facial palsy). (Human Phenotype Ontology, HP_0001349)
Link: https://www.disgenet.org/browser/0/1/0/C1836003
